IL6 (Homo sapiens): relations recorded in MSigDB transcription factor motif sets

IL6 has its expression controlled by E4F1; GATA1; IRF1; JUN [PMID 19687301, 19966854, 20386569]; LEF1; MAFG; NFE2; NFE2L1; NFE2L2 [PMID 19608869, 22493042, 22736252]; PAX4; POU2F1.